negative regulation of p38MAPK cascade
Rattus norvegicus, Gene Ontology annotations

Any process that stops, prevents or reduces the frequency, rate or extent of p38MAPK cascade.

Identifier: GO:1903753
Synonyms: down regulation of p38 cascade; down regulation of p38 MAPK cascade; down regulation of p38MAPK cascade; down-regulation of p38 cascade; down-regulation of p38 MAPK cascade; down-regulation of p38MAPK cascade
Parent terms: is a negative regulation of MAPK cascade; is a regulation of p38MAPK cascade
Regulates: negatively regulates p38MAPK cascade
Aspect: biological process
Evidence codes: IBA biological aspect of ancestor; IEA electronic annotation; ISO sequence orthology; ISS sequence or structural similarity

Genes annotated directly (6):
- Cyld (CYLD lysine 63 deubiquitinase): involved in, ISS; ISO
- Dsg3 (desmoglein 3): involved in, IEA; ISO
- Dusp1 (dual specificity phosphatase 1): involved in, IBA; IEA; ISO
- Dusp10 (dual specificity phosphatase 10): involved in, IEA; ISO
- Hsph1 (heat shock protein family H (Hsp110) member 1): acts upstream of or within, ISO
- Mir20a (microRNA 20a): acts upstream of, ISO

Genes annotated directly: involved in, ISO (4):
- Dlg1 (discs large MAGUK scaffold protein 1)
- Ezr (ezrin)
- Ptpn22 (protein tyrosine phosphatase, non-receptor type 22)
- Trem2 (triggering receptor expressed on myeloid cells 2)
